microRNA set: motor neuron apoptotic process (GO:0097049)
Species: Mus musculus
Database: miEAA, GO Annotations indirect mature

microRNAs (93):
- mmu-miR-105
- mmu-miR-10a-5p
- mmu-miR-10b-5p
- mmu-miR-1187
- mmu-miR-1195
- mmu-miR-1199-5p
- mmu-miR-124-3p
- mmu-miR-129-1-3p
- mmu-miR-129-2-3p
- mmu-miR-133a-3p
- mmu-miR-134-5p
- mmu-miR-148a-3p
- mmu-miR-149-5p
- mmu-miR-150-5p
- mmu-miR-155-5p
- mmu-miR-15a-5p
- mmu-miR-16-5p
- mmu-miR-17-5p
- mmu-miR-181a-5p
- mmu-miR-1896
- mmu-miR-1904
- mmu-miR-195a-5p
- mmu-miR-1971
- mmu-miR-1981-5p
- mmu-miR-19b-3p
- mmu-miR-1b-5p
- mmu-miR-204-5p
- mmu-miR-210-3p
- mmu-miR-22-3p
- mmu-miR-23a-3p
- mmu-miR-23b-3p
- mmu-miR-26a-5p
- mmu-miR-27a-3p
- mmu-miR-291a-3p
- mmu-miR-294-3p
- mmu-miR-295-3p
- mmu-miR-298-5p
- mmu-miR-301b-3p
- mmu-miR-302a-3p
- mmu-miR-302b-3p
- mmu-miR-302d-3p
- mmu-miR-3064-5p
- mmu-miR-3075-5p
- mmu-miR-3079-5p
- mmu-miR-3082-5p
- mmu-miR-3083-5p
- mmu-miR-3085-3p
- mmu-miR-3089-5p
- mmu-miR-3098-3p
- mmu-miR-30e-5p
- mmu-miR-31-5p
- mmu-miR-3105-3p
- mmu-miR-3110-5p
- mmu-miR-339-5p
- mmu-miR-340-5p
- mmu-miR-3473b
- mmu-miR-34a-5p
- mmu-miR-34b-5p
- mmu-miR-377-3p
- mmu-miR-425-5p
- mmu-miR-429-3p
- mmu-miR-449a-5p
- mmu-miR-451a
- mmu-miR-466a-5p
- mmu-miR-466d-5p
- mmu-miR-466e-5p
- mmu-miR-466f-3p
- mmu-miR-466h-3p
- mmu-miR-466i-5p
- mmu-miR-466k
- mmu-miR-466l-5p
- mmu-miR-466m-3p
- mmu-miR-466o-3p
- mmu-miR-466p-5p
- mmu-miR-466q
- mmu-miR-467a-5p
- mmu-miR-467f
- mmu-miR-494-3p
- mmu-miR-497a-5p
- mmu-miR-503-5p
- mmu-miR-5125
- mmu-miR-5127
- mmu-miR-5135
- mmu-miR-544-5p
- mmu-miR-6365
- mmu-miR-665-3p
- mmu-miR-669c-3p
- mmu-miR-706
- mmu-miR-7073-3p
- mmu-miR-709
- mmu-miR-758-3p
- mmu-miR-876-5p
- mmu-miR-9-5p
